Organism: Homo sapiens
Source: Human Phenotype Ontology gene annotations

Genes with this phenotype in their diseases (5):
- GAA (alpha glucosidase): Pompe disease, late-onset (OMIM:621314, 1/1)
- COL12A1 (collagen type XII alpha 1 chain): Bethlem muscular dystrophy (ORPHA:610, occasional)
- COL6A2 (collagen type VI alpha 2 chain): Bethlem muscular dystrophy (ORPHA:610, occasional)
- COL6A3 (collagen type VI alpha 3 chain): Bethlem muscular dystrophy (ORPHA:610, occasional)
- COL6A1 (collagen type VI alpha 1 chain): Bethlem muscular dystrophy (ORPHA:610, occasional)

Phenotype: Reduced maximal expiratory pressure
A decrease in the maximum amount of pressure of expired air achieved by a person after a full inspiration.
Identifier: HP:0012497
Parent terms: is a Weakness of muscles of respiration
